Set: Stachybotrys chartarum
Species: Homo sapiens
Database: Enrichr library Rare Diseases AutoRIF ARCHS4 Predictions
Set type: genes associated with a disease
Resource: https://amp.pharm.mssm.edu/geneshot/

Genes (200):
ACOD1, ACP5, ACSL1, ADA2, ADGRE2, ADORA2A, AMPD3, AOAH, AP5B1, AQP9, ARAP1, ARHGAP31, BCL3, C1QA, C1QC, C3AR1, C5AR1, CAPG, CASP5, CCL3, CCL3L3, CCR1, CCR5, CCRL2, CD14,
CD163, CD274, CD4, CD40, CD53, CD68, CD86, CEBPB, CH507-9B2.1, CHMP4B, CHST11, COXFA4L3, CREG1, CSF1R, CTSB, CTSS, CTSZ, CXCL3, CXCL8, CYBA, CYBB, CYTH1, CYTH4, DHX58, DRAM1,
DUSP5, EHD1, ELF4, ELL, EMILIN2, EMP3, FCER1G, FCGRT, FERMT3, FLVCR2, FOLR2, FTL, GBP2, GM2A, GPR132, GPR84, GRAMD1A, GRN, HCK, HCLS1, HELZ2, ICAM1, IER3, IFI30, IFNGR2,
IL10, IL10RA, IL15RA, IL1B, IL1RN, IL27, INSIG1, IRAK2, IRF5, ITGAX, KCNN4, KMO, LACTB, LAMP1, LAPTM5, LCP1, LCP2, LGALS9, LGMN, LILRB1, LILRB2, LILRB3, LILRB4, LILRB5, LITAF,
LY96, LYN, MAN2B1, MAP2K3, MAPKAPK2, METRNL, MGAT1, MMP19, MMP9, MOB3C, MSC, MX2, MYO9B, NCF2, NFKB1, NFKB2, NFKBIE, NINJ1, NIPAL4, NOD2, NPC2, NPL, OASL, OGFR, OSCAR,
PARP12, PFKFB3, PIK3AP1, PIK3R5, PILRA, PIM3, PLAUR, PLEK, PLEKHO1, PLEKHO2, PPP1R18, PRKCD, PSAP, PTGS2, PTPN1, RAB35, RAB7B, RAPGEF1, RASSF5, RELB, RHOG, RIPK1, RNASE1, RNF19B, SAMSN1,
SBNO2, SERPINB2, SERPINB8, SIGLEC1, SIGLEC9, SIRPA, SLAMF1, SLAMF7, SLC15A3, SLC2A6, SLC43A2, SLC43A3, SOCS1, SOCS3, SOD2, SPHK1, SPI1, SQOR, SRC, STAB1, STAT5A, STK40, STX11, TAP1, TBXAS1,
TCIRG1, THEMIS2, TICAM1, TLR2, TLR8, TNF, TNFAIP2, TNFAIP8, TNFRSF14, TNFRSF1B, TNIP1, TNIP3, TOM1, TRAF1, TRIM25, TRIP10, TYMP, TYROBP, UNC93B1, USP12, VASP, VAV1, VSIG4, ZC3H12A, ZNFX1
